Organism: Saccharomyces cerevisiae S288C
Source: Gene Ontology annotations
Aspect: molecular function
Evidence codes: IBA biological aspect of ancestor; IMP mutant phenotype

Genes annotated directly (4):
- NHX1 (bifunctional K:H/Na:H antiporter NHX1): enables, IMP PMID:15635088; IBA
- KHA1 (Kha1p): enables, IMP PMID:9811642; IBA
- VNX1 (calcium/hydrogen antiporter): enables, IMP PMID:17588950
- VCX1 (Vcx1p): enables, IMP PMID:20709757

GO term: potassium:proton antiporter activity
Enables the transfer of a solute or solutes from one side of a membrane to the other according to the reaction: K+(in) + H+(out) = K+(out) + H+(in).
Identifier: GO:0015386
Synonyms: potassium:hydrogen antiporter activity
Parent terms: is a solute:potassium antiporter activity; is a metal cation:proton antiporter activity
